# SMRT 27268052 Chip-Seq Bcells Human

Organism: Homo sapiens
Source: Enrichr library ChEA 2022
Set type: target genes near binding peaks of a transcription factor in ChIP experiments
Resource: https://maayanlab.cloud/chea3/

Genes (1621):
DUSP5, CCKAR, CLDN23, UHRF2, KCNK12, ASCL1, IGF1, TCHHL1, ZNF284, RPL15, LILRA2, CRB3, OTUD1, NLRC5, SLC12A1, USP35, EZR, SYT8, KRR1, CHIA, AP2A1, MYO1G, KCNJ13, TOMM6, SNX7,
COMMD1, ACAD10, RRM2B, MAP2K1, ZNF648, LRCH3, ASS1, DENND3, NINJ2, UGCG, FGF14, CPAMD8, BRPF3, MGMT, ATP6V0A1, ABCB4, HUWE1, BARX1, AZGP1, RPS6KB2, SPEN, FBXL22, MRPL46, TOM1L1, EYA2,
TSHZ1, DBR1, ATP6V1F, CD5, MLF1, GLIPR1L2, MX2, VSTM1, TM9SF3, FBN1, PFDN1, ZNF546, VEGFA, GFM1, RGS1, JAZF1, ERI2, SLC29A3, MC5R, GALK1, YTHDF2, AAMP, CCDC102B, DNAH17, NUP210,
DCP2, MAP4K3, PTPN21, NFKBIB, SUN2, SLC27A3, FEM1B, TRAP1, KLF6, ADAMTS19, PPP3CA, VOPP1, UBE4A, GADD45B, BASP1, CCDC136, NALCN, ECHDC3, KCNMB2, CRTC3, GPATCH1, TAX1BP3, RSRC1, CNRIP1, ARMC9,
NUP160, NUP50, HIVEP2, ATP6V1C1, ZNF277, MLLT1, TMEM132D, BDH1, TRAF3IP3, MAP7, RBBP6, GLYATL1, UBR3, HS3ST3B1, CRHR1, POLR1D, PPA1, CSNK1G3, TBC1D2, IQUB, SFMBT2, TPCN2, MB, ANXA7, PHF21B,
ARRDC2, SEC61A2, PRPSAP2, FBXO36, BAIAP2L1, EIF4EBP1, PYGB, MED15, CDY2B, MIB1, COL6A3, KRTAP5-11, EXOC6, CAB39L, SHISA3, TMEM164, SLC25A34, DLEU7, AMBRA1, SPTLC1, BTBD1, ZNF410, CRH, TLR8, TMPRSS2,
CD300LB, KLRB1, GPR55, S100A11, STRBP, RNF175, NAP1L4, DNAJC10, IQGAP2, RDH12, APBA3, LNPEP, QRSL1, ADAP1, STXBP3, RAVER2, DMXL1, FOXD4L4, VWA3A, BLK, MUTYH, CTNNAL1, FAM181B, CELSR1, AKAP7,
COX11, CDR2L, PTGIS, GPR34, EGR2, OR6C68, MID1IP1, GRIN2A, PCDH8, SIM1, CD2AP, CACNA1E, GNG8, IRF1, CPNE9, ADAM7, YJEFN3, COQ5, AGPAT3, TCP11, SMAD7, RASGRP1, IDI1, ESRRG, IRF8,
GUK1, SYT11, NOP2, TFAP2C, IFT140, TRANK1, DEFB115, ASPRV1, EGR3, HSPA4, RIT2, SLC7A5, AGR2, FRMD4A, CLEC1A, RCVRN, OR5B17, NEUROD2, SPRY4, TTC8, NCOA2, USP4, LRRC8C, LYZL2, ARHGEF3,
TNFAIP8, LRRC52, TALDO1, SCML4, LPAR4, ESCO1, AUTS2, MEX3A, TMEM8B, CHST15, SLC5A4, NEUROG2, GMPR, SERPINB9, FBN3, MIPOL1, SLAMF9, SLC46A3, TOB2, GRID1, GSC, PKN1, ZBTB24, MS4A2, ZBTB10,
TAS2R46, FOXP1, ULK4, GATA6, SCAP, NCOR1, MNX1, ZWINT, FBXW11, RGS7, ASB18, RNF114, COPG2, OGG1, ADARB2, HPGD, WIPI2, MSI1, EVI5, DYNC1H1, ABCC1, FAM13A, KERA, SLC17A7, TSLIG3B,
RIF1, TSR2, SMG6, MOS, ZNFX1, BICD1, CTDSPL, POM121C, SIGLEC5, SWAP70, ADD3, POMC, LITAF, ZBTB34, FEN1, HIBADH, PSMC1, SDK2, SEC14L3, PAQR3, CUL7, MTA2, VGLL4, C1GALT1, TESK1,
FNBP1L, PKDCC, PTH1R, TP63, CLPTM1L, YWHAZ, HAND2, PPIA, MAP3K1, HELB, ADRB2, DYNLL1, ARF6, ADRB1, KCNK9, SCARF2, ENTPD6, MYH11, LYPLA1, AGAP3, MFSD6L, TGM7, HDC, SSTR2, RTP3,
RHOXF2, ASAP3, JAG1, CHRNA9, EXOC3, ABI2, RLF, LYG1, B4GALNT3, HLX, MED30, NRF1, TMEM43, GAK, CALM1, GTPBP1, DUSP26, MAPK10, MYCBP, CNTN2, SLC5A11, STAC2, GTF2F2, MYLK, PSG3,
CACNG6, PWWP2A, CDCA8, CEACAM8, CORIN, MAP1LC3C, DYNLT1, STARD4, NEDD4L, FGD4, APOL6, TTPAL, SEMA4F, KLHDC1, SLN, ARID1B, PRPF38A, WFDC1, HPCAL1, SLC18A2, CLSTN2, QTMAN, TFPI2, SMOC1, CDKN2B,
TMCO5A, CD70, ZNF224, PRKCB, PDCD6, PDE9A, HOXC13, HHEX, CALM3, GRWD1, ATP13A4, ST3GAL1, TLR2, IL4R, LACTB, INPP5D, ZFR, MMRN2, DHRS7, CD3D, DIS3, EXT1, CHST7, ERAS, SERPINB1,
MTRF1, FBXO9, ST3GAL2, GSTT2B, CPNE3, TARP, RFTN1, RIMBP3, DYNC1I1, TMEM64, VWA3B, ZNF609, CAV2, NMNAT3, IL26, TBC1D16, RSL24D1, NDUFB9, DNMT3A, ADH1A, BBS10, SLC23A2, TOX2, SLC22A12, ANKRD20A1,
MEF2D, MAS1, GK3, CXXC5, RELB, CNN2, GTSE1, SSPN, PIWIL1, SND1, CYP1A1, TCEA1, RNF157, CFHR4, SACM1L, SMARCA2, IFNA13, TNFRSF8, SSR3, SSX4, VPS13C, CYTL1, LMNB1, ANXA1, TMCC3,
SPATA7, YIPF2, CRB1, TP53RK, MTUS2, LTBP1, IRX4, ATP2B4, ANGPTL2, COL6A6, LIMD1, HSH2D, NSMCE1, HIPK3, GAL, MRAP, FAM9C, LIMS3, CACNA1C, SLC2A10, EBAG9, AKT3, HSF5, SRP72, KIF13B,
PRNP, ELOVL5, PDE4D, SPSB1, KPNA3, OR13H1, CNGA3, CREM, HNF1B, LRGUK, HAS3, PRKAG2, CCL25, PPM1H, FPR3, ANGPTL7, CDKN2C, FMNL2, FNDC3B, ID2, OR10W1, P2RX1, MBNL2, BTN3A1, DUSP10,
SATB1, KCNJ15, IRAK2, CARHSP1, HBP1, CHL1, KLHDC2, ATP8B2, ARHGAP18, FAM111B, PCOLCE2, HDAC9, FBP2, SIDT1, RAB3C, ZDHHC19, UCK1, NMRAL1, SACK1A, TBC1D22B, LPIN1, MACC1, FBXO17, CMTM3, KIAA1614,
IFRD1, MYO1B, ANGPTL5, EFCAB3, CCDC83, GPR19, CCDC69, FRAS1, SH3GLB1, HIC1, CAPSL, CD83, TFDP3, PPP3CC, PXK, PLEKHG1, CA1, GTF2E1, S100A7, F5, EDN2, NAV2, CSF2, AIM2, ATP1A1,
AZIN1, TNFSF18, USP7, PVR, KIAA0319, MSI2, PNPLA6, ANKRD16, HAAO, RHOG, LAMP1, BOC, MAP3K7, RAB1A, AP1M1, WDR48, RNF19A, NQO2, PIGY, KCNA2, SETD4, NFKB1, PMM2, KLHL11, NEK11,
ANGPTL6, EHHADH, SLC29A4, CHRNA2, SLC5A1, TRIM32, MTSS1, COG1, RPP25, SOX14, KLHL18, SLC8A3, RIMS4, PLEKHA2, ATXN3L, GSTM5, SGK1, CDC42EP4, TBC1D7, P4HA2, ANK1, CMAS, VAV3, GLDC, SCN2A,
FDX1, CDKL2, GUCA1C, UGGT2, KLF5, ZNF845, GRB2, ASCC2, PLEKHF2, DCUN1D4, MED16, TSPAN14, AGR3, SYT14, ATP1B4, CCDC17, TMED1, ZCCHC14, NUDCD1, PPIAL4D, HRH4, SIX6, CREBL2, LYPLAL1, LYG2,
PNMA2, MTHFD1L, BMP3, BACE1, GPR155, FOXC1, INSR, ZBTB35, CNTNAP1, SMARCE1, SFRP2, USP8, GFI1, XIRP1, CDC27, RAPGEF6, YES1, UBE2A, DENND1A, TXLNB, LPCAT1, CASP3, PLXNA4, CFHR1, NAA15,
OCM2, MYL10, PTPRJ, CEP57, SERPINB6, ZSCAN21, TACC1, DYM, ESF1, TMEM170B, ANKDD1A, IQSEC1, DIAPH1, KLF2, LYZL6, TG, RFC1, RRP15, GPR39, DEPDC1B, PYGL, ARHGAP6, FCGBP, YIPF5, DSTYK,
POLR2E, RPAIN, PELI1, INSL3, CFHR2, DSC3, OR2Y1, COLQ, NOTCH3, TMPRSS5, MKNK2, XCR1, ICAM2, TUBA1A, KANK1, ANKH, ISCA2, BPI, RICTOR, F13A1, NHLRC3, BMP8B, CLDN19, SH3BP1, ANXA6,
THAP7, LBH, DRC8, TOP3B, GRHL2, AP1M2, CXCL6, ZFAND5, NLRP6, CLRN3, TMEM150C, WWC3, ANXA11, DPF3, DSCAM, IFNA8, PLAG1, FGF7, RNF220, IKZF1, YWHAE, STAMBP, OSTN, GRK5, SPOCD1,
STIM1, ANKRD28, CHRM3, SLC9A8, CDHR3, SPI1, TBXAS1, PI4KA, TMEM154, RPS20, NOX3, UPF2, KDM4B, TBC1D22A, ARHGAP25, VPS29, GALNT2, ZBTB7A, AMZ1, ANKRD36, TNFSF4, DMRTA1, NTSR2, CPEB4, CTSF,
TRAF3, PITPNA, CACNB3, CDC42SE2, FARP1, ABLIM1, RAB22A, GON4L, FNDC3A, TLR7, EN2, FAM76A, ZSWIM6, TRPM8, COG3, RNF150, PHF11, OLFML1, GPC3, MYLIP, MSN, RRAGD, NAV1, FKBP9, BSDC1,
KCNC4, CD72, GPR162, PIAS1, BANF2, LEUTX, TMSB4X, ATP11B, LMOD3, PDS5A, GHRH, UBE2Q2, HSPA12A, ELOVL6, MEF2C, RTN4IP1, GTF3C6, IER3IP1, TNP1, RGS11, NOL11, IFNA1, CDKAL1, TRIB1, ITGB1,
KALRN, KCNH2, SSBP2, CASD1, OR2K2, TNFSF12, MPHOSPH9, ZMAT3, NIPAL3, ATXN2, PLEKHB1, CLPB, FAM53B, SPINT3, EPHB3, RBM18, MELK, RPTN, ABCD4, CYP2W1, DDX42, DTD1, BCL7A, GOLGA6L6, LGSN,
SKI, SLK, MRPS23, MMP2, DNAH14, KHDRBS1, PRDM12, TRIM43B, GLIS1, PITX1, MYOM3, UBQLN4, ATG5, DHX8, ADAM32, CA8, UQCR11, EDN1, GALNT12, SLC37A3, PROZ, GAP43, RSL1D1, TLN2, ALLC,
PARP12, PIK3AP1, IPO5, GPATCH8, PIGL, ITGB8, MAN1A2, OR6K6, TPX2, KPNA7, THBS2, PLEKHG7, KCTD8, KRT81, RNF34, NFAM1, CLEC2D, VAV1, URB2, SERTAD2, TRIM47, LRFN5, SLC26A3, CCR1, NUP35,
TOMM20L, IFI30, ARPP21, GJA4, MTHFD1, PLEKHO2, COL19A1, SPATC1, ADPGK, IGF2R, KPRP, RNASET2, RBM20, HELQ, FBXO10, IPCEF1, USP6NL, SNX29, PDCL3, MTMR12, ATG7, RGPD6, PARP8, CDC42EP3, RAC1,
NPY, COPB1, ZNF469, PON2, SPEF2, NDUFS6, ARIH1, ZHX2, CALCB, PPIB, GPR146, CDH11, BANP, CCDC90B, ATP6V1D, SAMM50, VDAC3, MS4A10, ALOX15, SP140L, RECQL5, RILP, ESR2, EXOSC2, SERPINE3,
BOD1, BARX2, FNBP4, TLL2, TLK1, SUDS3, DUSP22, ATG16L2, GP6, SPACA1, ABHD11, ART4, CDK20, PLEKHM1, ANKRD9, SYTL3, GPR25, CSE1L, OBSCN, KCP, GPHB5, SLC35F3, KLRD1, CCDC110, ZNF280D,
AGAP6, ZMYND11, DMC1, CYP4F11, PRDX6, MUC4, SH3PXD2A, HIC2, TSSK6, PGM1, HTR2B, PSMC4, ARHGEF37, TAF9B, ACOX3, ACRV1, CYP2R1, PCSK5, UNG, PRPF40B, ST8SIA4, SUB1, DDX50, OAZ1, CNKSR2,
SNRPE, VPREB1, PIK3R4, BACH2, ZBTB41, ZNF74, CCM2, CHST3, RELL1, FABP2, KCNE3, SPTBN1, PIK3R1, DNAH12, RERE, CA5A, PPP2R5E, ZNF618, KAT2B, CTBP2, OR10J1, DCAF12, RAP2A, SLC7A1, BLM,
ICAM5, NFXL1, HP1BP3, MAPK8, KIAA1755, EIF1B, CORO2A, DDX52, FOS, USP22, IFT20, SGSM1, CEBPB, XYLT1, SHKBP1, JARID2, PMVK, MTAP, CNOT4, C1QL2, PHYHD1, ZFX, CLDN1, DENND1C, TNFRSF10B,
XK, CXCR5, KLF10, SPATA12, NUS1, UBE2L3, PAPOLG, STRN, DHX32, TNS3, CIB3, SIX1, GALNT14, MEIS1, EEPD1, ASPN, NOL8, TGFBR1, CRYZL1, EPB41L5, VASH1, NOL9, KCTD17, SH3GLB2, ABR,
PDE1A, LRP3, MLYCD, SNX2, HAO1, TRPM6, CHRNA6, CALD1, SCPEP1, TMEM40, PLCD4, TBC1D8, GALNT5, GPR45, EFNA5, DCK, LPP, CCNF, PLCL2, OR10G3, FMOD, CTRC, FOXN1, GRHPR, CCDC54,
IL6R, TMEM222, CUX1, CCDC60, RTKN2, SLC37A1, JPH2, DMRT1, MGAT4A, DENND2D, TNRC6B, SRRM3, RUMY1, SNX32, AGPAT5, ST8SIA1, ZNF684, RPA3, ARGFX, DHRS7B, NADK, ATP8B4, DNAJC5B, ZCCHC7, SORBS3,
OR11H1, HEXB, DDX21, PTK2, SHQ1, ZNF595, RPA1, MAP2K3, PDE3B, GTF2H3, MFN2, IYD, MCHR1, SPDYC, CAMK2D, SNX10, IVD, SIAH3, PBRM1, LELP1, OR13F1, MECOM, KIAA1671, GTF3C5, POTED,
SLA, RUNX3, AMPD3, CEBPZ, TNFAIP1, SH2B2, BMS1, FOXD1, TMEM50B, PHACTR1, MFHAS1, TGOLN2, OSBPL3, WDR91, CHP2, CELF2, TMX3, EFR3B, KITLG, NUBP1, CLEC7A, MORN5, MCM6, CNIH3, EFHC1,
ARHGEF2, NOL7, SLC2A7, PTPRT, NPTX2, TRIM43, TAGAP, EIF2AK3, TBX2, DAPL1, UBE2R2, PIK3R2, PDS5B, PRKG2, MX1, PYHIN1, RAI1, AGFG2, COX7A2L, SNED1, OPRD1, ZNF709, ZNF365, ASPG, GPNMB,
EGFLAM, B3GALT1, FOXF1, KCNA3, FSCN1, LRRC37A, MLLT3, CAMK1D, TRAK1, PARVG, NIF3L1, GAD1, PLS3, TM6SF1, LMTK2, AIPL1, ARRDC3, PIK3R3, WDR20, ARAP1, BACE2, GAB1, TOX, KLF11, NPTX1,
R3HCC1, PAX5, PSME4, AGA, SYT4, IGF1R, TCTN1, TRIM4, ZNF688, CDK5RAP2, TGFBR2, DCUN1D1, NCALD, TSHZ2, TBC1D10C, NFIX, CTTNBP2NL, PROKR1, STX12, WIPF2, SNX9, ERBB2, ENPP2, MTIF3, MYOZ1,
ATL2, CFAP184, ZNF780A, BID, ANKRD46, KCNK13, ADD1, CD177, ADAM17, LSM11, UHRF1, POLA2, ZFP36L1, TSPAN5, ANKMY2, TCF12, YWHAH, RAB11A, HERPUD2, MLH1, CBS, TMEM229B, CSTB, SLC22A10, CPT1C,
IRF2BP2, NEU2, BEND3, SASH1, WNT11, SMAD1, ELFN1, LY86, ZSCAN23, TNS1, CNTN1, PCID2, GADD45GIP1, NDUFS5, SULT1C3, LSM6, ZNF706, FAM133B, PLEKHH1, CDC42EP1, TBC1D9B, ITGAX, PTPN2, SLC24A2, RRAS2,
PRDM2, WDR26, ZNF212, OPTC, NHSL3, KCNIP4, METTL3, APBB1IP, OR10G2, ROR2, CACNG1, RNF113B, TRIP12, KLHL22, RAP2C, FAM3B, DAND5, KEAP1, ASAH2, SMUG1, SH3KBP1, PTGS1, NXT1, NR5A1, IL22RA2,
RINL, ERCC4, AKIRIN1, GOLPH3, PDLIM3, KBTBD8, MN1, ACTC1, SCGB1D4, ZNF331, ETV6, RPIA, BAALC, NEO1, NFE2L3, DPH5, SYNRG, UBE2H, SBF2, TNP2, CBX8, MORN3, SLC4A8, ING3, TCHP,
SPAG17, RBM26, TMEM141, PDPN, CSH1, SPP2, CBX6, KYNU, KIF7, CLDN16, RASSF3, ZNF395, SNAPC4, PGS1, OCRL, PMEPA1, SPRR2F, TFEC, CUL3, DNER, KCNH5, ZFYVE26, CD300E, TPRG1, REV1,
NUCB1, TMED2, GPCPD1, APBA2, SLC34A1, LHPP, APOBEC3A, MARCKS, CD300LF, CRY1, CD180, SH3BP2, EBF1, LUM, FAM32A, PKNOX1, PGAP2, FGF23, STK17A, GAB4, PSMG2, PGAP1, RB1, GGTLC1, NXNL2,
BTD, GRAMD1B, FOXI3, SNTB1, MS4A6A, CCR4, TMEM33, GNA12, SLC45A4, NRCAM, RBMS3, HSP90AA1, ARMC8, TDRD9, RANBP3L, ACTR2, AP1S3, NR3C1, SCG2, TMEM98, TMEM100, CCDC6, FHDC1, B3GNT7, ZNF292,
KLF14, CPNE5, F3, SNRNP35, SP9, MLXIP, BCAT1, SOCS3, MYO7B, GRIN2C, CLEC16A, JMJD1C, ZNRF2, MAGEF1, SCOC, RHCE, COPZ1, IL7R, PCBP1, TMEM207, SNRPC, IMPG2, INSIG1, RBM17, CAMK4,
RHOB, CLCN3, DIDO1, KIAA0586, TAB1, BNC1, SST, WNT8A, SLC5A7, CELF6, PSAP, TNFAIP3, SMNDC1, IAH1, REXO1, KIF5C, PDCD1LG2, COL2A1, COL28A1, FLNB, MYOC, EPN2, RPS6KA5, ZAR1, BHLHE40,
FOSB, ANO1, TMPRSS9, MAP2K5, WNT3, PRRX1, TTC39A, UVRAG, EPB41L1, NPNT, PTGER1, SOCS1, FBXO16, PROC, MTMR2, HSBP1, GOLGA6B, MYH14, SP110, TBL1X, SIPA1L1, PPT1, ITPR2, LARP4, EBPL,
ODF1, FAM107B, ZNF860, TM6SF2, ARHGAP8, MRPL55, ABI1, SKAP2, RIMBP2, TRAF1, HIVEP1, PPIL1, DPH1, CFD, SNAP23, LCT, UBE2E1, EIF3B, KLHL8, DSC1, FZD1, PCDHGC5, RRP7A, ZNF608, ZNF678,
DDX27, TMEM106C, IFIT3, SLC45A1, SLC30A10, POLR1A, PACSIN1, CCDC146, BHLHE41, CHMP4B, PPP3R1, MAP3K8, ZBTB8A, BRD3, CENPV, SERINC5, GPI, CEACAM18, SOD1, GSN, MNDA, RSPH3, ACOXL, SCNN1B, TEKT5,
MCM10, ARL15, EIF4G3, MXI1, PIM1, ZMIZ2, LPAR1, TLR3, IRF2, ZZZ3, FGL2, ATP6V1G3, UBE2D2, SLC25A37, LRRC4, CLDN4, ADCY5, TEKT2, NFASC, IL1B, EPB41L4B, ZCCHC3, WEE1, HLF, TCF7L2,
TWIST2, DCLRE1A, TJAP1, SESN1, TMEM163, NUDCD3, MRPL15, ACACB, CARD8, PGPEP1L, CD74, FGF3, SIRT5, RNASE12, SCAPER, EPYC, MPRIP, RGS3, BRIP1, GJA10, KDM5B, NUDT3, LINGO1, FMO3, ARFGAP2,
CALB1, LRRFIP1, IRF4, AP3B1, UCK2, PRDM1, SP4, TMEM41A, KCNH8, LY96, ITPRIPL2, GNA15, ATOH7, ZNF577, SPTLC3, DNAH7, PARP16, NLK, RAB8A, INO80E, SDK1, SAR1A, SLC39A2, HAVCR2, CNR1,
CD2BP2, CYP7B1, FABP5, CX3CR1, ANAPC1, SNN, SNRPD1, GDNF, NHERF4, TBCEL, ZNF703, NXN, RSBN1L, MATK, CHRAC1, MNAT1, ARHGAP20, RASGRF1, TRIM55, SLC37A2, TNIK

Study: PMID:27268052
